Relations of Homo sapiens CCN6 in MSigDB transcription factor motif sets, through Pathway Commons

CCN6 has its expression controlled by FOXC1.